Organism: Caenorhabditis elegans
Source: WormEnrichr library Coexpression Predicted GO Biological Process 2018
Set type: genes predicted for the term from their co-expression with genes already linked to it

Genes (131):
har-1, Y82E9BR.14, R11F4.1, dbt-1, K11H3.3, cysl-2, emg-1, srdf-2.2, gst-42, mdt-10, mrps-16, let-607, tin-9.1, F52B11.2, C01A2.4, ech-8, rfk-1, ZK550.6, dlc-3, dhfr-1, phb-2, nob-1, nduf-6, ltah-1.1, iff-2,
sec-61.G, ftn-2, sucl-1, ubl-5, D2021.4, lsm-3, hrg-4, Y54G11A.9, sqst-1, lcmt-1, pqm-1, lsm-8, F09E5.3, Y53G8B.1, ptps-1, rnf-5, Y57G11C.33, C34C12.8, nxt-1, cuc-1, ife-2, hadb-1, skr-3, maa-1, pyp-1,
pfn-3, nhr-69, wdr-12, R07E3.4, fkb-1, ZC8.6, mecr-2, C43E11.9, rer-1, tin-13, cdd-1, ttm-2, C18B2.4, slc-25A10, prx-14, maea-1, cal-1, tli-1, F13D11.3, gob-1, vps-28, rnf-121, abts-4, slc-36.2, ced-10,
vamp-8, cni-1, dpyd-1, rib-2, hsb-1, dnj-9, mab-5, emre-1, amph-1, T13F2.2, T07A9.12, F54E7.9, C47G2.3, lig-4, E04F6.4, kgb-1, dlc-2, sec-61.B, hpd-1, ctl-1, W09G3.8, F21G4.1, cri-2, dao-3, acl-12,
arx-7, F18H3.4, hen-1, cap-1, sma-3, mrps-18A, puf-9, ergi-3, vhl-1, R07E4.3, isp-1, natb-1, F42F12.4, cex-2, Y22D7AL.10, ZK512.4, fis-2, cal-2, fath-1, kmo-1, mai-1, timp-1, swt-7, fbp-1, mvb-12,
sod-4, mrpl-24, sid-5, C17C3.1, ndx-4, F26D11.1

Gene list: cellular iron ion homeostasis (GO:0006879)
